# Mxd1 (MAX dimerization protein 1)

Organism: Mus musculus
Source: TFLink, small-scale evidence

Targets (1):
- Bcl6 (B cell leukemia/lymphoma 6): inferred by curator [TRRUST]; PMID 29087512, 16423395
